# GOBP_GRANULOCYTE_MIGRATION

Organism: Homo sapiens
Source: MSigDB 2026.2.Hs, GO biological process

granulocyte migration

Members (133):
MSTN, GBF1, CXADR, PIK3CA, SYK, TGFB2, TRPV4, PDE4B, TNFSF18, MYO1F, CXCL5, JAML, DAPK2, CCL27, NCKAP1L, CX3CL1, JAGN1, SLAMF8, PPIB, MRGPRX2, THBS1, PTK2, BSG, CCL8, MOSPD2,
SLIT2, S100A14, C3AR1, CCL4L2, TIRAP, BST1, CXCL3, EDN3, CCL22, CCL28, WDR1, CD99, XG, ITGB2, CCL13, MAPK1, CKLF, IL34, CXCL17, CD74, CXCL6, SAA1, C5AR1, CXCR2, S100A7,
SRP54, CCL21, PPBP, DPEP1, S100A12, EDN2, CXCR1, GPR35, XCL1, CCR7, IL23A, TNFAIP6, VEGFA, MIR223, CXCL13, CD300A, ADAM8, PIK3CG, PF4, RTN4, PECAM1, CXCL10, PF4V1, CCL1, CXCL8,
GP2, PPIA, AKIRIN1, RAC2, CCL16, PIK3CD, C1QBP, CCL7, RARRES2, JAM3, CCL3, SCG2, IL17A, EMP2, CCL24, PERP, CCL19, PRTN3, CCL11, MCU, PIKFYVE, UMOD, RIPOR2, EDN1, IL17RC,
IRAK4, CD177, IL17RA, S100A8, CSF1R, ANXA1, CCL25, RAC1, DNM1L, PTGER4, CMKLR1, PLA2G1B, PIP5K1C, CCL4, MPP1, DPP4, C5AR2, CD300H, FUT4, MDK, MAPK3, CXCL9, CCL5, CCL26, TREM1,
CAMK1D, THBS4, CSF1, ADGRE2, FUT7, CCL2, S100A9, LGALS3

Exact source: GO:0097530
